Set: PMC10337103-13046 2023 2747 MOESM2 ESM.pdf-12-ENSG00000134107 BHLHE40
Species: Homo sapiens
Database: Enrichr library Rummagene transcription factors
Study: PMC10337103
Set type: gene sets mined from supplementary tables of open-access papers
Resource: https://rummagene.com/

Genes (37):
ACBD7, ATP2A3, BBOF1, CCDC14, CCDC159, CDK10, CEP41, DENND2D, DHRS4, DHRS4L1, DHRS4L2, DMKN, EXOC4, FADS3, FBF1, FCHSD1, GSN, LMCD1, MAPT, MAST4, NBN, OTUD6B, PADI2, PCLO, PDLIM7,
PLEK2, POT1, RTEL1, SLC27A3, SRGAP3, TCEAL3, TCEAL5, TEP1, TMEM229B, TRAPPC14, WSB1, ZBED6
